Gene list: SMAD2/3 MH2 Domain Mutants in Cancer
Species: Homo sapiens
Database: Harmonizome dataset Reactome Pathways 2014
Link: http://www.reactome.org/PathwayBrowser/#/R-HSA-3315487
Set type: pathway

Genes (70):
ARHGEF18 BAMBI CBL CCNC CCNT1 CCNT2 CDK8 CDK9 CDKN2B CGN E2F4 E2F5 F11R FKBP1A FURIN HDAC1 JUNB MEN1 MTMR4 MYC NCOR1 NCOR2 NEDD4L NEDD8 PARD3
PARD6A PARP1 PMEPA1 PPM1A PPP1CA PPP1CB PPP1CC PPP1R15A PRKCZ RBL1 RHOA RNF111 RPS27A SERPINE1 SKI SKIL SMAD2 SMAD3 SMAD4 SMAD7 SMURF1 SMURF2 SP1 STRAP STUB1
TFDP1 TFDP2 TGFB1 TGFBR1 TGFBR2 TGIF1 TGIF2 TRIM33 UBA52 UBB UBC UBE2D1 UBE2D3 UBE2M UCHL5 USP15 USP9X WWTR1 XPO1 ZFYVE9
